cytokine secretion involved in immune response
Homo sapiens, miEAA, miRPathDB GO Biological process mature

microRNAs (3):
hsa-miR-143-3p, hsa-miR-19a-3p, hsa-miR-34a-5p
